# Arl4c

Organism: Mus musculus
Source: miEAA, miRTarBase mature

microRNAs (7):
mmu-miR-466m-3p, mmu-miR-466o-3p, mmu-miR-466q, mmu-miR-329-3p, mmu-miR-466i-3p, mmu-miR-362-3p, mmu-miR-466f-3p
